# UGAUUUC

Organism: Gallus gallus
Source: miEAA, miRBase Seed family mature

microRNAs (1):
gga-miR-29a-5p
